Set: PMC3226433-1756-8935-4-20-S1.XLS-Table S5 Miz-1 KD Gene Exp chan-Miz KD Up Myc KD Down
Species: Homo sapiens
Database: Enrichr library Rummagene signatures
Study: PMC3226433
Set type: gene sets mined from supplementary tables of open-access papers
Resource: https://rummagene.com/

Labelled up (53):
- DNAJC28 (DnaJ heat shock protein family (Hsp40) member C28)
- GSTO2 (glutathione S-transferase omega 2)
- CKMT1B (creatine kinase, mitochondrial 1B)
- RHOT2 (ras homolog family member T2)
- BUD23 (BUD23 rRNA methyltransferase and ribosome maturation factor)
- TENT5B (terminal nucleotidyltransferase 5B)
- RPL7L1 (ribosomal protein L7 like 1)
- TXLNG (taxilin gamma)
- AUTS2 (activator of transcription and developmental regulator AUTS2)
- TBC1D16 (TBC1 domain family member 16)
- GRTP1 (growth hormone regulated TBC protein 1)
- ALPG (alkaline phosphatase, germ cell)
- LMOD3 (leiomodin 3)
- NACA (nascent polypeptide associated complex subunit alpha)
- RCOR2 (REST corepressor 2)
- GMDS (GDP-mannose 4,6-dehydratase)
- YBX2 (Y-box binding protein 2)
- DDX23 (DEAD-box helicase 23)
- FSCN1 (fascin actin-bundling protein 1)
- PHF5A (PHD finger protein 5A)
- PIP4K2B (phosphatidylinositol-5-phosphate 4-kinase type 2 beta)
- TDRD1 (tudor domain containing 1)
- AHR (aryl hydrocarbon receptor)
- CKMT1A (creatine kinase, mitochondrial 1A)
- E4F1 (E4F transcription factor 1)
- USP49 (ubiquitin specific peptidase 49)
- IDO1 (indoleamine 2,3-dioxygenase 1)
- KRTCAP3 (keratinocyte associated protein 3)
- DDX55 (DEAD-box helicase 55)
- MCM8 (minichromosome maintenance 8 homologous recombination repair factor)
- CHTF18 (chromosome transmission fidelity factor 18)
- MINDY1 (MINDY lysine 48 deubiquitinase 1)
- SMG5 (SMG5 nonsense mediated mRNA decay factor)
- HACD4 (3-hydroxyacyl-CoA dehydratase 4)
- RWDD1 (RWD domain containing 1)
- ALPP (alkaline phosphatase, placental)
- MT1X (metallothionein 1X)
- RAB25 (RAB25, member RAS oncogene family)
- UPP1 (uridine phosphorylase 1)
- XPO6 (exportin 6)
- RPS15 (ribosomal protein S15)
- STMN3 (stathmin 3)
- MT2A (metallothionein 2A)
- IDH1 (isocitrate dehydrogenase (NADP(+)) 1)
- SINHCAF (SIN3-HDAC complex associated factor)
- PNN (pinin, desmosome associated protein)
- CABLES1 (Cdk5 and Abl enzyme substrate 1)
- NIP7 (nucleolar pre-rRNA processing protein NIP7)
- ALPI (alkaline phosphatase, intestinal)
- NOCT (nocturnin)
- PNPT1 (polyribonucleotide nucleotidyltransferase 1)
- METTL3 (methyltransferase 3, N6-adenosine-methyltransferase complex catalytic subunit)
- RABGGTB (Rab geranylgeranyltransferase subunit beta)
